Organism: Sus scrofa
Source: Gene Ontology annotations
Aspect: molecular function
Evidence codes: IBA biological aspect of ancestor

Genes annotated directly: enables, IBA (4):
A0A8W4FHF6, GUCY2C, GUCY2D, NPR1

Further genes annotated to more specific terms (105):
- A0A286ZZS9
- ADCYAP1R1
- AGTR1
- AGTR2
- APLNR
- AVPR1A
- AVPR1B
- AVPR2
- BDKRB1
- BDKRB2
- BRS3
- CALCR
- CALCRL
- CCKAR
- CCKBR
- CRHR1
- CYSLTR1
- CYSLTR2
- EDNRA
- EDNRB
- F1SG22
- F2R
- F2RL1
- F2RL2
- F2RL3
- FSHR
- GAL (galanin and GMAP prepropeptide)
- GALR1
- GALR2
- GALR3
- GCGR
- GHRHR
- GIPR
- GLP1R
- GLP2R
- GPR139
- GPR171
- GPR37
- GPR37L1
- GPR83
- GRPR
- HCRTR1
- HCRTR2
- KISS1R
- LGR6
- LHCGR
- LOC100517462
- LTB4R
- LTB4R2
- MAS1
- MC1R
- MC2R
- MC3R
- MC4R
- MC5R
- MCHR2
- MLNR
- NLRP6 (NLR family pyrin domain containing 6)
- NMBR
- NMUR1
- NMUR2
- NPBWR1
- NPBWR2
- NPFFR1
- NPFFR2
- NPR2
- NPR3
- NPSR1
- NPY1R
- NPY2R
- NPY4R
- NPY5R
- NTSR1
- NTSR2
- OGFR
- OGFRL1
- OPRD1
- OPRK1
- OPRL1
- OPRM1
- OXTR
- PRLHR
- PROKR1
- PROKR2
- PTH2R
- QRFPR
- RAMP1
- RAMP2
- RAMP3
- RXFP1
- RXFP2
- RXFP3
- S1PR2
- SCTR
- SSTR1
- SSTR2
- SSTR3
- SSTR5
- TACR1
- TACR2
- TACR3
- TSHR
- UTS2R
- VIPR1
- VIPR2

GO term: peptide receptor activity
Combining with an extracellular or intracellular peptide to initiate a change in cell activity.
Identifier: GO:0001653
Parent terms: is a signaling receptor activity
Child terms with annotated genes: G protein-coupled peptide receptor activity (101); natriuretic peptide receptor activity (3); opioid growth factor receptor activity (2)
